# periventricular nodular heterotopia 7

Organism: Saccharomyces cerevisiae S288C
Source: Alliance of Genome Resources disease annotations
Evidence codes: IEA electronic annotation

A periventricular nodular heterotopia characterized by abnormal neuronal migration during brain development resulting in delayed psychomotor development and intellectual disability; some patients develop seizures that has material basis in heterozygous mutation in the NEDD4L gene on chromosome 18q21.

Associated genes (1):
- RSP5 (NEDD4 family E3 ubiquitin-protein ligase): implicated via orthology, IEA based on NEDD4L (Hsa)

Identifier: DOID:0061270
Synonyms: NEDD4L-RELATED CONDITION; periventricular nodular heterotopia with syndactyly, cleft palate and developmental delay; PVNH7
Parent terms: is a periventricular nodular heterotopia; is a autosomal dominant disease; is a syndactyly; is a cleft palate; is a Developmental Disabilities
